# histone deacetylase activity

Organism: Homo sapiens
Source: Harmonizome dataset GO Molecular Function Annotations 2025
Set type: molecular function
Association: gene-molecular function associations from curated gene annotations
Measurement: association by literature curation

Catalysis of the reaction: histone N6-acetyl-L-lysine + H2O = histone L-lysine + acetate. This reaction represents the removal of an acetyl group from a histone, a class of proteins complexed to DNA in chromatin and chromosomes. (Gene Ontology, GO_0004407)

Genes (21):
HDAC1 HDAC10 HDAC11 HDAC2 HDAC3 HDAC4 HDAC5 HDAC6 HDAC7 HDAC8 HDAC9 MIER1 MIER2 MIER3 SIRT1 SIRT2 SIRT3 SIRT4 SIRT5 SIRT6 SUDS3

Link: http://amigo.geneontology.org/amigo/term/GO:0004407
